Organism: Mus musculus (genes given as human orthologs)
Source: Harmonizome dataset MPO Gene-Phenotype Associations
Set type: phenotype
Association: gene-phenotype associations from phenotyping studies of knockout mice
Measurement: association by various assays depending on phenotype

Genes (16):
- APAF1 (apoptotic peptidase activating factor 1)
- BRCA1 (BRCA1 DNA repair associated)
- BRD2 (bromodomain containing 2)
- CASP9 (caspase 9)
- COQ7 (coenzyme Q7, hydroxylase)
- ERBB3 (erb-b2 receptor tyrosine kinase 3)
- FOLR1 (folate receptor alpha)
- HLA-DOA (major histocompatibility complex, class II, DO alpha)
- LLGL1 (LLGL scribble cell polarity complex component 1)
- MGAT1 (alpha-1,3-mannosyl-glycoprotein 2-beta-N-acetylglucosaminyltransferase)
- MIB1 (MIB E3 ubiquitin protein ligase 1)
- MYCN (MYCN proto-oncogene, bHLH transcription factor)
- PHGDH (phosphoglycerate dehydrogenase)
- SMARCC1 (SWI/SNF related BAF chromatin remodeling complex subunit C1)
- VCL (vinculin)
- ZIC3 (Zic family zinc finger 3)

Set: abnormal embryonic neuroepithelial layer differentiation
abnormal or arrest of differentiation or patterning of the epithelial cell layer that lines the neural tube and develops into the nervous system and into the neural crest cells (Mammalian Phenotype Ontology, MP_0000786)
Link: http://www.informatics.jax.org/searches/Phat.cgi?id=MP:0000786
